Organism: Homo sapiens
Source: Harmonizome dataset Klijn et al., Nat. Biotechnol., 2015 Cell Line Gene Expression Profiles
Set type: cell line
Association: gene-cell line associations by differential expression of gene across cell lines
Measurement: gene expression by RNA-seq

High expression (724):
RABL2B, PRKDC, ARFGEF1, KDM4D, FZD6, TPRA1, GPR137, TNPO3, MRPL15, ATP6V1H, LOC399900, ELOC, PHTF1, NOTCH2, ZNF668, PTGFRN, GALNS, SCYL1, CSF1, HSF1, SETD1A, DNM3, LOC100507033, UBE2H, YTHDF3,
CTU2, RAB2A, PTPRJ, ENO1-AS1, STX4, SPIDR, FBXL19, TCEA1, UNKL, PLCE1, PARP12, LYPLA1, GADD45A, FTH1, COPS5, AKR1B1, ABTB2, MTMR2, ITGAV, CHPF2, UBE3C, SELENOM, PALLD, PHACTR4, RIPK4,
KAZN, BTN2A1, NRAS, SLC4A2, EPHX1, WDR25, ASAP1, RNF121, TMEM9, MALT1, WARS2, PRR5L, LRIG3, TBX19, CSDE1, ZC3H18, NTPCR, ABCF1, ADPRS, SLC15A3, MIR671, RB1CC1, RNF216, TMEM51-AS1, TERF1,
IMPA1, TP53BP2, GNL1, GNG5, MYLK2, GRINA, KRABD3, IKBKE, ARHGAP42, CNOT4, RHEB, RAI14, ASCC1, TTC9C, MOV10, CD101, NBPF14, RPL26L1, BPGM, C1orf198, ZMIZ2, PARP10, JAZF1, RAB3IL1, TRIM37,
LOC100133039, LOC100507507, SNX15, COPS8, FGFRL1, HIPK2, GALNT7, RIC8A, SIPA1L2, DNAJB6, ZC3HAV1, SRCAP, AATF, CTBS, SLC41A1, CD58, GNA12, ZC3HC1, VPS37C, DENND5A, CHCHD7, GDAP2, TRAPPC2L, ZFX, SPATA1,
TLL2, CHST15, MAN1A2, NCAPG2, IL18BP, NCOA2, KCTD21-AS1, ACBD3, FAAHP1, HIVEP1, TRIM45, LOC730257, SMG5, NRCAM, FNTA, RELA, RRAGC, CRTC2, INCENP, MSX1, ROR1, MR1, ATG16L1, MED14, MAP7D1,
PHKG2, WASF2, ZYX, DISP1, PEA15, MAP3K6, ZDHHC18, IGSF3, DOCK7, TMEM109, TKTL1, XRCC2, CAP2, ATP6V0E1, GOLGA7, RNF11, CNN3, HOOK3, H2BC4, TTF2, WWC2, CSPP1, CDK5, ARNT2, ZNF775,
IKBKE-AS1, NUAK1, LOC100507634, CD82, SEC22B, IKBKB, SH3BP4, CTSS, CUL1, RNF115, SOD2, TMUB1, RNF40, KCTD21, MFF, DHX16, COL4A4, CCDC82, A4GALT, GALNT18, CA5BP1, VCL, SOCS3, ATP6V1C1, CCDC183-AS1,
SRP9, ZNF354A, VKORC1, MKRN1, NUB1, LOC100289580, SNX16, LOC730183, ZNF746, LOC100506870, NOS1AP, SPAG17, ZSCAN31, DCAF13, SPSB1, SRGAP2B, KIRREL1, NLRP1, PATL1, TLCD4-RWDD3, RAD54L, BLZF1, GCNT2, ZNF326, SLC25A18,
SLC12A8, SDCBP, ACTA2, EPS15, DLX2, MPPE1, TMEM167B, NUP205, GPX4, TPI1P2, GINS4, ANKRD13C, SIKE1, MCM4, GSTM4, PIEZO1, CDK16, NR3C2, IFI27L1, CDK18, SMAD7, STAU2, NEXN, NBPF15, KPNA6,
AKIRIN1, BOC, ID1, NSMAF, AP2A2, GCLM, USP24, AK4, LOC100507002, IFI27, PGD, FASTK, RBBP7, TCF7, LYPD1, ZNF707, PARP14, NFKB2, UBE2V2, DAGLA, HSPB1, BSDC1, MAPKAPK2, GARIN1A, ZNF532,
CRYBB2P1, KIF26B, GPR39, TAPBP, INTS7, ENAH, CD81, TALDO1, JAK1, NCK1, EFR3A, SLC25A32, TNFAIP3, GLIS2, NFKBIL1, PDE4DIP, CTHRC1, ACOX3, BCL3, SLC16A1-AS1, SESN3, BCL7C, PUF60, SLC2A6, MAP3K14,
NEXN-AS1, USP9X, NBPF1, PLEKHM2, WNT2B, GBP1, IGF2BP3, LINC00310, PPARD, ATXN1, COL18A1, VAMP3, GBF1, INTS1, SEC13, EXT1, ABCC1, POMGNT1, CYB561A3, CABYR, GFOD1, TLR6, PDLIM7, ARHGAP31, LOC100130027,
VCPIP1, RARB, CHCHD3, PRSS36, FUS, SLC25A29, ITGAM, ARSD, PARD3B, NOTCH2NLA, CLK4, TM2D2, PGS1, PAX8, ATG9A, ATP2C1, CENPL, TAB2, URB1-DT, TMEM138, GMPR, TMEM65, HAPLN3, MYBL1, RAPGEF3,
DOCK1, WASHC5, CALD1, TLR1, TLCD4, B4GALT2, SIX1, TCF7L1, RAB6B, TMEM70, LPP, C1orf226, LIN9, KCTD1, USP35, AGPAT4, KIFC2, SPTBN5, SAMD11, GSTM1, COL5A1, CLCF1, DZIP1L, VPS13B, IPO9,
TNFSF4, CENPF, GRAMD2B, SORBS1, ATP13A3, KIAA1549, CIBAR1, SHARPIN, RNF166, RELB, TULP4, IFITM10, CFL1, MAPRE3, GTF2H1, CAPZB, KMT2C, ADCK5, STIM1, TGFB2, ZC3H7B, CDC14A, SNORA14B, ANKRD13C-DT, ICAM1,
LOC100505991, KIF13A, SRGAP2, BPNT2, LTBP1, CCDC183, WWP1, HHIPL2, SFT2D2, SND1, IRF7, TARBP1, MIR4687, POLE4, DEGS1, STIL, CHRAC1, KATNAL1, SAC3D1, RAPGEF2, CNN2, ZC3H12C, TATDN2, RIT1, DNAJC4,
BTBD1, GNG12, MKLN1, LRRC17, EHD4, MICB, DLG1-AS1, SLC30A1, IARS2, BAK1, ATL3, ARHGEF40, LPIN2, NFKBIE, FNBP1, PRDX6, ANK1, MVD, MTOR, PEX14, NUAK2, MYH9, PHRF1, SPMIP4, LRP12,
ZC3H3, TMEM14C, IFT25, SNAI3-AS1, DCAF4, PLEKHA2, USP13, MAML2, GLS, KIF4A, B3GAT3, CLVS1, DLX1, BRAF, CCN2, INPP5A, SQSTM1, MIR497HG, CMTR1, CHST12, IGFBP7, UVRAG, PBX1, LEPROT, MFGE8,
LAMC1, LAP3, AP2M1, IRF9, DPF2, LTBP3, PAX6, ADAM9, FBLIM1, LINC01176, ALDH7A1, DRAP1, SCRIB, NFKBIA, SLC25A22, S100A3, PRKAG2, RNF220, QKI, ZBTB10, ARL6IP4, MEGF6, PLK2, C8orf44, NRP2,
PACS1, MIIP, CYREN, CCDC102A, COPG2, BACC1, EFHD2, PROSER2, HUWE1, KLC2, GJA9, VDAC3, LOC100506207, H1-10-AS1, TXLNA, ZIC2, IL15, STX1B, COL6A1, TRAPPC11, C1S, RAD54B, CPQ, VPS13D, TNS3,
CPSF1, OSBPL9, RPL7, BAHCC1, PCNX3, MIA3, IQGAP1, SLC48A1, FAF1, FHIP2A, NBPF10, LOC100507670, ITGB8, AGO1, AHDC1, BEGAIN, FOXH1, GPR156, PGAM2, ZFAND2A, BRME1, ZDHHC4, VIRMA, TRAM1, CCNJL,
KLHL13, BCYRN1, MIR939, HDGFL3, UBE2W, IFNGR1, RPSAP9, PRSS53, RASSF4, POFUT2, WDR91, TAGLN2, FADS3, JUNB, NOTCH3, CENPBD1P, CALU, PICALM, DROSHA, GSTM2, COX19, SLC26A11, CYB561D1, GLIS3, AGAP3,
RPS6KC1, CDCA8, MUS81, MIR877, PRMT9, CGNL1, ABCB9, MKNK1, OTUB1, OPTN, LRRC8D, FBXL19-AS1, DNAH17, SLC2A1-DT, CDT1, ITSN1, DXO, HERC5, MAP3K11, CD47, H2BC11, LRIG2, ATAD3B, CLSPN, DHRS3,
NACAD, KTN1, SLC2A11, GTPBP8, HGSNAT, CCDC28B, CPLANE1, TEX28, SRSF4, FLYWCH1, SCAMP3, ZNF827, RGS20, CARD10, FLNA, ZFP91-CNTF, TSGA13, RIPK2, LOC100268168, SF3B2, ZNF517, FGF18, MINAR1, ADAM32, EGF,
MIR937, PGAM1, USP18, BOP1, ING2, CDC42BPA, PPID, ODF2L, MEIS1, POP1, STAT5A, NDST1, SNURF, TPM1, BHLHE40, FRMD8, STAG3L2, HDAC9, LOC100506023, OGFOD2, UBR4, SLC25A3, TFG, SNRPN, KIF2C,
LEPR, ETNK2, TMEM140, LYN, PLEKHG1, ATAD2, SLCO3A1, EIF5A2, RWDD3, EFNA2, LRIG1, ATP1B1, MUM1, ZNF646, TYMSOS, ZNF608, PDIA5, EED, FZD7, GCC1, MTFR1, ADORA2A, GPN2, KIAA0319L, TCF25,
RDH10, MAST2, GPAT4, COPA, CCDC80, TBC1D23, ZFTRAF1, NME7, ZSWIM5, TPX2, SPC24, TMEM185A, CCDC6, RELT, IFIT1, ASPH, MAD2L2, ARHGAP29, SLC13A3, RAB11FIP5, IGF2R, HAT1, SYAP1, ZNF93, SMARCD3,
CTPS1, RTCA, GFPT2, RMDN1, EPHB2, IRF2, GASK1B, CASP3, CBARP, SLC25A44, NTN1, MOB3C, MIR762, IFNGR2, IKBKG, SNRPGP15, COL27A1, MEIOB, ZNF789, CYTOR, EXT2, TONSL, SMARCA5-AS1, STRIP1

Low expression (843):
PRRC1 DELE1 BCAS3 STX6 PRKAR2A-AS1 CHCHD5 TTC14 PACRGL CSTF2T KBTBD7 COQ5 RPL23AP82 SLC25A46 EIF4EBP1 TRIM4 ZNF17 MOCS3 CIAO1 RPS11 EIF1B-AS1 TMEM141 AURKC PRKAR2A MELTF-AS1 TMCO6
PPM1M ZNF764 POC1B NDUFAF1 TMEM101 ATP2B1 HYLS1 PCDH12 LBX2 NOX1 MAPKAPK5 C12orf76 EYS VMO1 FZD1 ZNF770 PTP4A1 ZNF175 INTS14 ZNF772 PPP2R2A ZNF134 RPS5 OIP5-AS1 ZNF548
TLCD1 SKP1P2 ATP2B1-AS1 SNORA13 C2orf68 ZNF230 NUDT12 SMPDL3A EPB41L4A-AS1 TERF2 RPL13A RNF41 FAM217B C12orf43 EIF4EBP2 PIGM LOC100508329 MPI SOAT2 TBX6 SNHG29 PCMTD2 LYPLAL1 HSP90AA4P COG8
TSPAN31 FBXO38 MIAT WDR36 PIGO ANP32AP1 EMC10 MAP3K13 VRK3 MRPS16 EHBP1L1 CCNDBP1 DDX28 VN1R1 SLC5A2 LOC100147773 ZNF587 CLEC4A TUFM PA2G4P4 ZNF223 ABHD13 GARIN5A ANP32A NOL3
TMCO1 KIF9 SEC14L1P1 SLC12A6 CAMKK2 ULK3 ACAD10 ALKBH3 PABIR1 PAGR1 ZMAT2 XPR1 RUSF1 ECSIT LENG1 POC1B-GALNT4 KASH5 TASOR ORMDL2 VTN PGM5P2 MAFG-AS1 SNX19 CFDP1 RPL7A
ARSG MAP3K7 COXFA4L2 TMEM106C RPL28 CHST5 EAF2 FAM149B1 BCDIN3D-AS1 PPP3R1 LRRC46 FIZ1 ZNF561 HNF1A FAM219B ALOX12B ZC3H10 LRRC37A4P GPX2 ZNF524 PREB SH3BP1 AQP6 MORN3 RPS24
ZNF784 MCCD1 PRR15L SNX22 DNAJC14 ZNF324B RPL18 ZNF581 RPL13AP5 SLC25A11 SLC35H1 TPT1 RGS2 FBXO15 SPOUT1 SMUG1 EXOSC2 SERPINI1 SMIM8 GTF2H3 AGGF1 AKAP8 PPCDC RPL23 KCTD18
ACY1 PDSS2 SERP1 DPP7 MRPS7 EIF3J-DT ZBTB39 RBM27 SCAI PGBD4 TRUB2 EPM2AIP1 GATC AVIL PA2G4 INTS6 TMEM87A CSTF1 RBM45 ARID3C MRPL53 ZNF749 KMT2E ZNF385C RPS15A
HDDC3 PSENEN ITGB7 DPH3P1 UTP3 ISCU ZNF460 CD55 MEIOC SATB1 NAAA NOP14-AS1 SEMA3G ZNF189 USP3-AS1 RSL24D1 CENPBD2P SNORD18B TMTC2 PPIB CLPX LOC100507306 PCBD2 MRPL57 C19orf48P
ARLN MEF2B GNPTAB VAMP5 SEC23B POLR1H G6PC3 ZNF805 RMI2 SMIM15 USP46-DT MLLT3 RPL4 LYRM7 NRIP2 WRAP53 SNORA31 SNRNP35 TCFL5 TMEM256 ZNF814 EARS2 TRIAP1 ATP5F1EP2 GALNT4
CATSPER3 NAXE BLOC1S4 CNOT8 SPCS1 NSMCE1 SUCLG1 BAX SMIM5 NPR2 ANKMY1 YBX3P1 DCAF7 DCXR TTLL12 B3GALT6 RPL34 RAPGEFL1 ZNF79 RPL15 PHF20 PREPL CATSPER2 MRPL35 NACA
SLC16A6 FEM1A UQCC6 CRIPT GRHL3 DNAH11 PDE4D SNORD36A ZC3HAV1L NFS1 LSM14A FIGNL1 FGFBP3 GP6 LBX2-AS1 ZNF19 FAM86DP LOC400590 TMEM170A ZNF543 SNORA26 PALB2 ALPK3 LINC01588 RMI1
ZBTB6 RPS23 MAMSTR MIR4721 ARL9 PIH1D2 THUMPD1 DCTN5 SRD5A3 MIR573 ZNF587B HYPK MYH16 BLOC1S1 PKIB ZNF664 ZNF664-FAM101A GLT8D1 EMC4 BCDIN3D ZCCHC10 ZNF300 SLX1A HARS2 CDCA7L MLX
SNORD4A BLOC1S1-RDH5 CDK4 GHDC CDC42EP1 PTGR2 DPH6-DT GPN3 DTWD1 ADPRM GOT2 TMEM256-PLSCR3 ZFP14 ABHD14A-ACY1 ZNF688 ALDH16A1 POLR2I LRRC75A MIR630 SLC30A9 CNOT2 CHMP2A SNORD42B SPAG16 CHURC1-FNTB
GCOM1 COX7C USP3 RPL37A PIH1D1 COQ9 MYG1 OGFOD3 ZNF839 IMP3 FAM185A NELFCD JMJD1C ENOPH1 KATNBL1 ACAD9 SERPINF2 MARVELD1 NUP37 SPAG8 ETFBKMT ACSM3 ZNF565 TMEM230 RPL23A
NOP10 NDUFB1 HERC1 FLJ21408 HSP90B3P MIF4GD DIPK2A ORC2 MBTD1 ZNF404 FGD5-AS1 ZCCHC4 C12orf57 ETFB DENND4A DMAC2 LRRC70 MFAP3 ARG2 LPAR5 ZNF624 CDC26 ZNF146 MRPL58 ZNF132
LINC00526 USP53 RTBDN GID8 CRKL LOC645513 SPRYD4 FANCG RPL3 ERI2 ZSCAN22 UBE2MP1 ZNF740 HELQ C19orf53 COBLL1 TMED6 FNTB SNU13 SART3 KATNBL1P6 LDHD RHOT1 ZNF576 CSNK1G1
FAM120AOS RPS14 LINC00482 UQCRQ MTFMT SNAPIN NSA2 PFDN5 INO80B-WBP1 ECT2L SLC15A2 RGMB-AS1 GSAP CCDC71 NACA4P FUT2 FAM86EP CALHM2 MRPL22 RPL6 CELA2B MRPS33 THG1L ANP32A-IT1 MZF1
CTCF ZNF513 RAD52 GTPBP10 GPATCH1 SLC16A14 RPS16 UBE2N GSTCD KCNAB1 IDNK BCAT2 BBOF1 ADIPOR2 ICA1 TMEM150C BSX ARHGEF39 DIDO1 LGALS8 XPC SAPCD2 CDH26 FBXO33 GPCPD1
MRPL12 LINC00667 GIN1 ALDH6A1 FAXDC2 MAPKAPK5-AS1 ANTXR2 AMMECR1 RNF34 CFAP69 NOXRED1 UBAC2-AS1 METTL2A SUOX KCNRG XKR8 ZNF552 DLAT SNORD51 SNORD102 ATXN7L3B BLOC1S6 REEP3 DHX35 CD4
RPL13 H3-5 METTL1 PAN2 TAS2R68P SCRN2 MIR4746 RPL27 TOMM20L MBNL3 MIR4292 ALG5 CATSPER2P1 TM7SF3 MRPL45 PET100 ABITRAM SUDS3 NEK9 SLC25A19 RPS29 SLC29A1 KANSL2 TMBIM4 ABHD1
SMARCD2 PPP1R3D ALG12 DANCR EEF2KMT DESI1 SNED1 SNORD36C CHMP2B KLHL28 SLC7A6OS ADAM22 PLPP6 GK KCNIP4 DEMA1 PNPO TOP1 TMEM121B ZNF202 LCMT1 HSPBP1 RUNDC3B SYCP2 DYNLL2
AK9 LTK VPS35L KIAA1614 HEATR4 PLPBP ERP29 RPS21 GCSHP3 MSL3B SNORD12C WASHC3 KDM3B IMPDH2 CCDC91 ARIH1 RBM15B KIF27 TMED10 SIGMAR1 POLDIP2 PUS7L SNORD58B KGD4 TTI1
MRPS27 COA3 PDF DNAH3 ZNF566 GLRX5 TACO1 CPSF3 SLC25A16 SRSF6 ZNF747 NDUFV3 PARG CBFB CHMP6 MICOS13 ZNF484 LSMEM2 IRAK4 GNRHR2 DRC12 CPEB3 LTA4H ZNF416 CWC22
COQ3 RPS25 SNORD35B RPL19P12 DPAGT1 CPSF2 NFYB LOC100288842 MISO1 ZBTB42 SPSB2 HMGA1P8 STK16 RPL26 RUFY3 USP4 RPS27 PTPRH PDP2 RPL9 C2orf42 CFL1P1 LOC284023 SLC37A4 AIMP1
ENDOG SNORD18C NOP53 SNORD35A AP3M1 RBM26-AS1 RPP25L ZNF337 GNPDA1 METTL26 ZNF324 KRABD5 SNORD100 CD2BP2 SEC11C ATP8B5P SLC35D4 RPL38 PSMG2 DTD2 RPAIN DEPDC4 CHCHD4 MGC16275 LRRC23
HAS3 ZNF619 DIS3L2 LOC100287042 TAS2R19 MRRF RLIG1 FAM151A LARS1 PDE4A TIGD2 DORIP1 SNORA71E ZNF383 MDM2 ZNF671 C3orf49 SERPINE3 LOC100134368 COIL BORCS8-MEF2B TRIM65 SNORD4B MGC16142 FANCL
CHCHD10 SYMPK ZSWIM9 TAS2R14 DNAAF10 PHC1 SNORD36B ZBTB11 LOC648771 ABCA11P OCLM TAF1L NR1I3 CALML4 TSFM CSNK2A3 RPLP0 RPS28 TRIB3 HIGD1B MARS2 RPL36 ATMIN IFFO1 TERT
TMPRSS5 TRIM28 ZNF296 TMEM79 INPP5K TMEM260 YAF2 QTRT1 MT-TT SYCE1L STAC3 SNORD88B SLC7A6 LIPT1 CCDC66 CCDC59 FLOT1 TRMT5 CARNMT1 TFCP2 DHODH WDR5B FTSJ3 TAF4 XRCC5
TMEM208 CPNE5 SNORD49B DUS1L ZNF609 MED7 ARHGAP27P1 RPL31 C1orf53 LENG9 MTERF1 LEO1 FAM184B QNG1 SLC39A9 ARHGEF4 SNORD16 ETV1 ATP5F1E KBTBD3 MELTF MANF DHRS4L1 POP5 NIPSNAP1
LOC100506730 PLA2G12A PTK2B ZNF551 STK26 TET3 FAM227B UCN CIPC RPS9 RGMB C22orf15 PCYOX1L EIF2B4 PDCD2L HEXIM1 SNORD43 METTL25 CFD CSNK2A1 MED28 GCNT7 C4orf36 RPLP1 SRP68
FABP3 SLC3A1 CGRRF1 SNORD14C TYSND1 FARS2 ELAC1 BCKDHB CISH PAQR3 EMG1 USP7 TOMM22 MTERF4 ITFG2 DNAJA3 PTGES2 SNORD12B PPA2 MFSD6 INTS9 TSPOAP1-AS1 AASDHPPT TMEM186 SNORD63
FBXL20 NDUFA12 METTL23 LOC100506551 INO80B SVIP DIMT1 SNORD68 DLL4 LOC645405 RPL29 SLMO2-ATP5E ARPC3 FOXN2 CEP83 CFAP36 DPH1 ELL3 PRKAR1A LINC00235 FUT2BP ZNF776 PCLO CADPS2 THAP11
RPS6 ZNF586 DUOX1 TTC41P KNOP1 PRIM1 BTF3 UBE3B KCNN4 RPSA RPS18 RPS19 PRMT1 SNORD32A UBXN8 LEMD3 MRPL51

Gene list: HCC1162
cell line derived from uterus (Klijn et al., Nat. Biotechnol., 2015)
